# delta(3,5)-delta(2,4)-dienoyl-CoA isomerase activity

Organism: Xenopus tropicalis
Source: Gene Ontology annotations
Aspect: molecular function
Evidence codes: IBA biological aspect of ancestor

Catalysis of the reaction: a (3E,5Z)-dienoyl-CoA = a (2E,4E)-(5,6-saturated)-dienoyl-CoA.

Genes annotated directly (1):
- ech1 (enoyl-CoA hydratase 1, peroxisomal): enables, IBA

Identifier: GO:0051750
Synonyms: delta(3,5),delta(2,4)-dienoyl-coenzyme A isomerase activity; delta3,5-delta2,4-dienoyl-CoA isomerase activity
Parent terms: is a intramolecular oxidoreductase activity, transposing C=C bonds
